# RAB GEFs exchange GTP for GDP on RABs

Organism: Rattus norvegicus
Source: Reactome, Enrichment Map gene sets
Note: members projected from human orthologs

Genes (88):
Trappc9, Rin3, Dennd4b, Rab8b, Rab8a, Rab9a, Ulk1, Gdi1, Rab5c, Dennd6a, Dennd1b, LOC100909916, Rab39a, Akt1, Rab7b, Dennd4c, Dennd4a, Sbf2, Trappc10, Ccz1, Rin2, Rinl, Trappc8, Rab6b, Dennd1c,
Trappc11, Rab14, Rgp1, Trappc6a, Chml, Chm, Mon1b, Rab3ip, Mon1a, Rab18, Gapvd1, Ankrd27, Trappc5, Trappc3, Rab1a, Rab21, Rab13, Rin1, Rab3gap2, Als2cl, Hps1, Dennd2b, Rab3il1, Dennd2c, Rab6a,
Rab3a, Rab35, Gdi2, Rab10, Trappc4, Rabgef1, Trappc2l, Dennd6b, Trappc1, Rab5b, Rab12, Akt2, Rab5a, Dennd1a, Ywhae, Dennd5b, Rab27b, Dennd3, Als2, Hps4, Trappc13, Sbf1, Rab1b, Rab7a, Dennd2d,
Dennd2a, Trappc12, Rab3gap1, Ric1, Akt3, Dennd5a, Rab38, Rab9b, Trappc2, Rab31, Madd, Trappc6b, Rab27a

Identifier: 10186807
